Disease: congenital anomalies of the kidney and urinary tract 2
Species: Rattus norvegicus
Database: Rat Genome Database disease ontology annotations
Description: A congenital anomalies of the kidney and urinary tract that has material basis in heterozygous mutation in the TBX18 gene on chromosome 6q14.
Identifier: DOID:0080207
Synonyms: CAKUT2; congenital anomalies of kidney and urinary tract 2; Hydronephrosis Due To Pujo; MCRD; Multicystic Renal Dysplasia, Bilateral; pelvi-ureteric junction obstruction
Parent terms: is a congenital anomalies of the kidney and urinary tract; is a ureteropelvic junction obstruction; is a hydronephrosis; is a ureteral obstruction; is a Multicystic Dysplastic Kidney
Evidence codes: ISO sequence orthology

Genes annotated directly (4):
- Mmp9 (matrix metallopeptidase 9): treatment, ISO PMID:27448803
- Timp1 (TIMP metallopeptidase inhibitor 1): treatment, ISO PMID:27448803
- Bmp4 (bone morphogenetic protein 4): ISO PMID:21927809
- Tbx18 (T-box transcription factor 18): ISO from CTD; ISO from OMIM; ISO from ClinVar PMID:25741868
